Organism: Xenopus laevis
Source: Alliance of Genome Resources disease annotations
Evidence codes: IEA electronic annotation

Associated genes (1):
- porcn.L (porcupine O-acyltransferase L homeolog): implicated via orthology, IEA based on PORCN (Hsa)

Disease: focal dermal hypoplasia
A syndrome characterized at birth by streaks of very thin skin (dermal hypoplasia), cutis aplasia, and telangiectases, and has material basis in heterozygous mutation in the PORCN gene on chromosome Xp11.23.
Identifier: DOID:2120
Synonyms: DHOF; FDH; focal dermal hypoplasias; FODH; Goltz's syndrome; Goltz-Gorlin syndrome
Parent terms: is a X-linked dominant disease; is a dysostosis; is a ectodermal dysplasia
